GO term: detection of hypoxic conditions in blood by carotid body chemoreceptor signaling
Species: Mus musculus
Database: Gene Ontology annotations
Description: The process in which information about a lack of oxygen are received and are converted to a molecular signal by chemoreceptors in the carotid bodies.
Identifier: GO:0003029
Synonyms: detection of hypoxic conditions in blood by carotid body chemoreceptor signalling
Parent terms: is a detection of hypoxic conditions in blood by chemoreceptor signaling; part of regulation of systemic arterial blood pressure by carotid body chemoreceptor signaling
Aspect: biological process
Evidence codes: IMP mutant phenotype

Genes annotated directly (2):
- Kcnk3 (potassium channel, subfamily K, member 3): involved in, IMP PMID:18753386
- P2rx2 (purinergic receptor P2X, ligand-gated ion channel, 2): acts upstream of or within, IMP PMID:14672995
